Organism: Homo sapiens
Source: DisGeNET, all sources
Class: Neoplastic Process

Score 0.1 to 0.3 (6):
- CEBPA (CCAAT enhancer binding protein alpha)
- DNMT3A (DNA methyltransferase 3 alpha)
- FLT3 (fms related receptor tyrosine kinase 3)
- NPM1 (nucleophosmin 1)
- WT1 (WT1 transcription factor)
- BAALC (BAALC binder of MAP3K1 and KLF4)

Score below 0.1, mostly text-mined (85):
- IDH2 (isocitrate dehydrogenase (NADP(+)) 2)
- IDH1 (isocitrate dehydrogenase (NADP(+)) 1)
- TET2 (tet methylcytosine dioxygenase 2)
- RUNX1 (RUNX family transcription factor 1)
- ERG (ETS transcription factor ERG)
- KMT2A (lysine methyltransferase 2A)
- NRAS (NRAS proto-oncogene, GTPase)
- CBFA2T3 (CBFA2/RUNX1 partner transcriptional co-repressor 3)
- CD34 (CD34 molecule)
- CCR7 (C-C motif chemokine receptor 7)
- ELN (elastin)
- MECOM (MDS1 and EVI1 complex locus)
- GATA2 (GATA binding protein 2)
- CD200 (CD200 molecule)
- NCAM1 (neural cell adhesion molecule 1)
- ABCB1 (ATP binding cassette subfamily B member 1)
- PDCD7 (programmed cell death 7)
- GLIS2 (GLIS family zinc finger 2)
- ASXL1 (ASXL transcriptional regulator 1)
- MIR155 (microRNA 155)
- PARP1 (poly(ADP-ribose) polymerase 1)
- ATP1B1 (ATPase Na+/K+ transporting subunit beta 1)
- CD14 (CD14 molecule)
- CD19 (CD19 molecule)
- CDH1 (cadherin 1)
- CDKN2A (cyclin dependent kinase inhibitor 2A)
- CPT1A (carnitine palmitoyltransferase 1A)
- DNMT3B (DNA methyltransferase 3 beta)
- ATN1 (atrophin 1)
- FUT4 (fucosyltransferase 4)
- GAS6 (growth arrest specific 6)
- H1-1 (H1.1 linker histone, cluster member)
- HIF1A (hypoxia inducible factor 1 subunit alpha)
- HNRNPK (heterogeneous nuclear ribonucleoprotein K)
- HOXA@ (homeobox A cluster)
- HOXB@ (homeobox B cluster)
- ITPR2 (inositol 1,4,5-trisphosphate receptor type 2)
- JAK2 (Janus kinase 2)
- KIT (KIT proto-oncogene, receptor tyrosine kinase)
- KRAS (KRas proto-oncogene, GTPase)
- LCN2 (lipocalin 2)
- MN1 (MN1 proto-oncogene, transcriptional regulator)
- MT-CO2 (mitochondrially encoded cytochrome c oxidase II)
- NME1 (NME/NM23 nucleoside diphosphate kinase 1)
- NME2 (NME/NM23 nucleoside diphosphate kinase 2)
- NUP98 (nucleoporin 98 and 96 precursor)
- PBX3 (PBX homeobox 3)
- PTPA (protein phosphatase 2 phosphatase activator)
- SET (SET nuclear proto-oncogene)
- TP53 (tumor protein p53)
- KDM6A (lysine demethylase 6A)
- TAM (Myeloproliferative syndrome, transient (transient abnormal)
- ABCG2 (ATP binding cassette subfamily G member 2 (JR blood group))
- IST1 (IST1 factor associated with ESCRT-III)
- MAPKBP1 (mitogen-activated protein kinase binding protein 1)
- STAB1 (stabilin 1)
- PDE7B (phosphodiesterase 7B)
- BLNK (B cell linker)
- FIS1 (fission, mitochondrial 1)
- LEF1 (lymphoid enhancer binding factor 1)
- BCOR (BCL6 corepressor)
- BDH2 (3-hydroxybutyrate dehydrogenase 2)
- TIGAR (TP53 induced glycolysis regulatory phosphatase)
- CIP2A (cellular inhibitor of PP2A)
- PHF23 (PHD finger protein 23)
- FSD1 (fibronectin type III and SPRY domain containing 1)
- TET1 (tet methylcytosine dioxygenase 1)
- FSD1L (fibronectin type III and SPRY domain containing 1 like)
- NCALD (neurocalcin delta)
- HOPX (HOP homeobox)
- HAVCR2 (hepatitis A virus cellular receptor 2)
- NKD1 (NKD inhibitor of Wnt signaling pathway 1)
- MIR155HG (MIR155 host gene)
- RNF217 (ring finger protein 217)
- MIRLET7A2 (microRNA let-7a-2)
- MIR122 (microRNA 122)
- MIR188 (microRNA 188)
- MIR34A (microRNA 34a)
- MIR34C (microRNA 34c)
- MIR424 (microRNA 424)
- MIR362 (microRNA 362)
- MIR486-1 (microRNA 486-1)
- MIR216B (microRNA 216b)
- MIR3151 (microRNA 3151)
- MTCO2P12 (MT-CO2 pseudogene 12)

Disease: Cytogenetically normal acute myeloid leukemia
UMLS: C3839868
